glutathione metabolic process (GO:0006749)
Danio rerio, FishEnrichr library GO Biological Process 2018

Set type: genes annotated to a Gene Ontology biological process

Genes (19):
- chac1 (ChaC glutathione specific gamma-glutamylcyclotransferase 1)
- chac2 (ChaC glutathione specific gamma-glutamylcyclotransferase 2)
- eef1g (eukaryotic translation elongation factor 1 gamma)
- ethe1 (ETHE1 persulfide dioxygenase)
- gclc (glutamate-cysteine ligase, catalytic subunit)
- gclm (glutamate-cysteine ligase, modifier subunit)
- gsr (glutathione-disulfide reductase)
- gstk1 (glutathione S-transferase kappa 1)
- gstk2 (glutathione S-transferase kappa 2)
- gstk4 (glutathione S-transferase kappa 4)
- gstr (glutathione S-transferase rho)
- gstt1a (glutathione S-transferase theta 1a)
- gstt1b (glutathione S-transferase theta 1b)
- gstt2 (glutathione S-transferase theta 2)
- gstz1 (glutathione S-transferase zeta 1)
- mgst1.1 (microsomal glutathione S-transferase 1.1)
- oplah (5-oxoprolinase, ATP-hydrolysing)
- ptges (prostaglandin E synthase)
- si:dkey-40m6
